Organism: Macaca mulatta
Source: Gene Ontology annotations
Aspect: molecular function
Evidence codes: IBA biological aspect of ancestor; IEA electronic annotation

Genes annotated directly (2):
- A0A5F8AAQ7: enables, IBA
- ANGPTL4 (angiopoietin like 4): enables, IBA; IEA

Genes annotated directly: enables, IEA (4):
APOA2, ANGPTL3, APOC1, FAF2

Further genes annotated to more specific terms (5):
- PINLYP
- ANXA2 (annexin A2)
- APOC1A
- ANXA3 (annexin A3)
- ANXA1 (annexin A1)

GO term: lipase inhibitor activity
Binds to and stops, prevents or reduces the activity of a lipase, an enzyme that catalyzes of the hydrolysis of a lipid.
Identifier: GO:0055102
Parent terms: is a enzyme inhibitor activity
Child terms with annotated genes: phospholipase inhibitor activity (7)
